GO term: Atg12 conjugating enzyme activity
Species: Mus musculus
Database: Gene Ontology annotations
Description: Isoenergetic transfer of Atg12 from one protein to another via the reaction X-Atg12 + Y = Y-Atg12 + X, where both the X-Atg12 and Y-Atg12 linkages are thioester bonds between the C-terminal amino acid of Atg12 and a sulfhydryl side group of a cysteine residue.
Identifier: GO:0061651
Parent terms: is a Atg12 transferase activity; is a ubiquitin-like protein conjugating enzyme activity
Aspect: molecular function
Evidence codes: IBA biological aspect of ancestor; IDA direct assay; IEA electronic annotation; ISO sequence orthology

Genes annotated directly (1):
- Atg10 (autophagy related 10): enables, IDA PMID:12890687; IBA; IEA; ISO
